Organism: Mus musculus
Source: Rat Genome Database disease ontology annotations
Evidence codes: EXP inferred from experiment; IEP expression pattern; IMP mutant phenotype; ISO sequence orthology

Genes annotated directly (118):
- Hspa4 (heat shock protein family A (Hsp70) member 4): ISO PMID:12235111
- Septin5 (septin 5): ISO from CTD PMID:25070658
- Sftpb (surfactant associated protein B): ISO PMID:15190959; ISO PMID:17662121; ISO PMID:9351625 | susceptibility, ISO PMID:14718442
- Fbln5 (fibulin 5): ISO from CTD PMID:25070658
- Mir26a-1 (microRNA 26a-1): ISO from CTD PMID:25070658
- Lct (lactase): ISO from CTD PMID:25070658
- Timp1 (tissue inhibitor of metalloproteinase 1): ISO from CTD PMID:25070658
- Il15 (interleukin 15): ISO PMID:21062445
- Tlr3 (toll-like receptor 3): IMP PMID:18849495
- Sftpc (surfactant associated protein C): ISO PMID:17662121; ISO PMID:9720777
- Pla2g4a (phospholipase A2, group IVA (cytosolic, calcium-dependent)): ISO from CTD PMID:10881173
- Serpinc1 (serine (or cysteine) peptidase inhibitor, clade C (antithrombin), member 1): ISO from CTD PMID:8810955
- Lep (leptin): disease progression, ISO PMID:21317313
- Vwce (von Willebrand factor C and EGF domains): disease progression, ISO PMID:39161760
- Akr1b1 (aldo-keto reductase family 1 member B): ISO from CTD PMID:25070658
- Tbxa2r (thromboxane A2 receptor): treatment, ISO PMID:1934328
- Cxcl15 (C-X-C motif chemokine ligand 15): severity, ISO PMID:22897124
- Il1b (interleukin 1 beta): ISO PMID:18065658 | disease progression, ISO PMID:8810593
- Mbl2 (mannose-binding lectin (protein C) 2): susceptibility, ISO PMID:17133182
- Ace2 (angiotensin converting enzyme 2): ISO from CTD PMID:22009550
- Mir155 (microRNA 155): ISO PMID:28125526
- Pla2g2a (phospholipase A2, group IIA (platelets, synovial fluid)): ISO PMID:22173044
- Nppb (natriuretic peptide type B): ISO PMID:23837838
- Pdpn (podoplanin): ISO PMID:11790662
- C3ar1 (complement component 3a receptor 1): treatment, ISO PMID:16782534
- Tnfrsf1a (tumor necrosis factor receptor superfamily, member 1a): IEP PMID:21512145; IMP PMID:11159038 | severity, IMP PMID:21070800; ISO PMID:21283009
- Serpinh1 (serine (or cysteine) peptidase inhibitor, clade H, member 1): ISO from CTD PMID:25070658
- Ebf1 (early B cell factor 1): ISO from CTD PMID:25070658
- Egr1 (early growth response 1): IEP PMID:16713977
- Gabrb1 (gamma-aminobutyric acid type A receptor subunit beta 1): ISO from CTD PMID:25070658
- Pros1 (protein S (alpha)): ISO from CTD PMID:25070658
- Mir223 (microRNA 223): ISO PMID:28931657
- Il10 (interleukin 10): treatment, ISO PMID:22037734
- C5ar1 (complement component 5a receptor 1): treatment, ISO PMID:16782534
- Mdh1 (malate dehydrogenase 1, NAD (soluble)): ISO from CTD PMID:25070658
- Mir19a (microRNA 19a): ISO from CTD PMID:25070658
- Sftpa1 (surfactant associated protein A1): ISO PMID:10588595; ISO PMID:17662121
- Muc1 (mucin 1, transmembrane): ISO PMID:16779848
- Mirlet7b (microRNA let7b): ISO from CTD PMID:25070658
- Aco2 (aconitase 2, mitochondrial): ISO from CTD PMID:25070658
- Mir215 (microRNA 215): ISO from CTD PMID:25070658
- F3 (coagulation factor III, tissue factor): ISO PMID:10528607
- Tnfrsf1b (tumor necrosis factor receptor superfamily, member 1b): IEP PMID:21512145; ISO PMID:19916860 | severity, IMP PMID:11159038
- Gc (vitamin D binding protein): ISO PMID:2432615
- Gnrh1 (gonadotropin releasing hormone 1): ISO from CTD PMID:25070658
- Pik3cd (phosphatidylinositol-4,5-bisphosphate 3-kinase catalytic subunit delta): ISO from ClinVar PMID:31031754
- Ces3b (carboxylesterase 3B): ISO from CTD PMID:25070658
- Thbd (thrombomodulin): ISO from CTD PMID:12707536; ISO PMID:12707536
- Mir341 (microRNA 341): EXP from CTD PMID:25070658
- C3 (complement component 3): ISO PMID:2784515; ISO PMID:3826891
- Mt3 (metallothionein 3): ISO from CTD PMID:25070658
- Mir207 (microRNA 207): EXP from CTD PMID:25070658
- Fgfr4 (fibroblast growth factor receptor 4): ISO from CTD PMID:25070658
- Icam1 (intercellular adhesion molecule 1): severity, ISO PMID:19858233
- Sod2 (superoxide dismutase 2, mitochondrial): ISO from CTD PMID:25070658; ISO PMID:25070658
- Ccl2 (C-C motif chemokine ligand 2): ISO from CTD PMID:25070658
- Cxcl10 (C-X-C motif chemokine ligand 10): ISO PMID:9288136
- Prdx6 (peroxiredoxin 6): ISO from CTD PMID:25070658
- Psmb9 (proteasome (prosome, macropain) subunit, beta type 9 (large multifunctional peptidase 2)): ISO PMID:22363101
- Mylk (myosin, light polypeptide kinase): ISO PMID:18828194
- Mt2 (metallothionein 2): ISO from CTD PMID:25070658
- Ppbp (pro-platelet basic protein): ISO PMID:8498526
- Mir30b (microRNA 30b): ISO from CTD PMID:25070658
- S100a4 (S100 calcium binding protein A4): ISO from CTD PMID:25070658
- Psma4 (proteasome subunit alpha 4): ISO from CTD PMID:25070658
- Il1rn (interleukin 1 receptor antagonist): ISO PMID:22810359; ISO PMID:8810593 | disease progression, ISO PMID:8686976
- Ambp (alpha 1 microglobulin/bikunin precursor): ISO PMID:15710155
- Alb (albumin): ISO from CTD PMID:12394941
- Mir380 (microRNA 380): ISO from CTD PMID:25070658
- Acaa2 (acetyl-CoA acyltransferase 2): ISO from CTD PMID:25070658
- Lta (lymphotoxin A): ISO PMID:16135717
- Ace (angiotensin I converting enzyme): ISO from CTD PMID:12204859; ISO from GAD PMID:15118671
- Igfbp6 (insulin-like growth factor binding protein 6): ISO from CTD PMID:25070658
- Hbb-b1 (hemoglobin, beta adult major chain): disease progression, ISO PMID:39161760 | susceptibility, ISO PMID:39421542
- Tnf (tumor necrosis factor): ISO PMID:16135717; ISO PMID:21062445
- Mir126a (microRNA 126a): ISO from CTD PMID:25070658
- Parp1 (poly (ADP-ribose) polymerase family, member 1): IMP PMID:19741160
- Ramp2 (receptor (calcitonin) activity modifying protein 2): ISO PMID:17068622; ISO from CTD PMID:25070658
- Lcn2 (lipocalin 2): ISO from CTD PMID:25070658
- Apc (APC, WNT signaling pathway regulator): ISO from CTD PMID:25070658
- Chpt1 (choline phosphotransferase 1): ISO from CTD PMID:16292752
- Tspan8 (tetraspanin 8): ISO from CTD PMID:25070658
- Slc25a11 (solute carrier family 25 (mitochondrial carrier oxoglutarate carrier), member 11): ISO from CTD PMID:25070658
- Il9 (interleukin 9): ISO PMID:21062445
- Hba-a1 (hemoglobin alpha, adult chain 1): disease progression, ISO PMID:39161760
- Ca1 (carbonic anhydrase 1): disease progression, ISO PMID:39161760
- Tlr5 (toll-like receptor 5): IEP PMID:12763043
- Mir135b (microRNA 135b): ISO from CTD PMID:25070658
- Cyb5a (cytochrome b5 type A (microsomal)): ISO from CTD PMID:25070658
- Mir127 (microRNA 127): ISO from CTD PMID:25070658
- Mir18 (microRNA 18): ISO from CTD PMID:25070658
- Mfn1 (mitofusin 1): treatment, ISO PMID:27830717
- Serpina3n (serine (or cysteine) peptidase inhibitor, clade A, member 3N): ISO PMID:2432615; ISO PMID:8574716
- Cxcl5 (C-X-C motif chemokine ligand 5): ISO PMID:8810593
- Mir99a (microRNA 99a): ISO from CTD PMID:25070658
- Ifrd1 (interferon-related developmental regulator 1): ISO from CTD PMID:25070658
- Mir337 (microRNA 337): ISO from CTD PMID:25070658
- Mirlet7d (microRNA let7d): ISO from CTD PMID:25070658
- Ager (advanced glycosylation end product-specific receptor): ISO PMID:16456142
- Plau (plasminogen activator, urokinase): ISO PMID:17994220
- Hc (hemolytic complement): ISO PMID:10486240; ISO PMID:3264125; ISO PMID:3826891
- Gnas (GNAS complex locus): ISO from ClinVar PMID:25741868
- Ripk3 (receptor-interacting serine-threonine kinase 3): ISO PMID:31080811
- Mmp9 (matrix metallopeptidase 9): ISO PMID:21211006
- Tlr9 (toll-like receptor 9): IMP PMID:17925007
- Lim2 (lens intrinsic membrane protein 2): ISO from CTD PMID:25070658
- Sftpd (surfactant associated protein D): ISO PMID:10588595
- S100a9 (S100 calcium binding protein A9 (calgranulin B)): ISO from CTD PMID:25070658
- Alad (aminolevulinate, delta-, dehydratase): ISO from CTD PMID:25070658
- Hmox1 (heme oxygenase 1): susceptibility, ISO PMID:19526221
- Mir210 (microRNA 210): ISO from CTD PMID:25070658
- Eif2ak1 (eukaryotic translation initiation factor 2 alpha kinase 1): ISO from CTD PMID:25070658
- Hba-a2 (hemoglobin alpha, adult chain 2): disease progression, ISO PMID:39161760
- Mir30a (microRNA 30a): ISO from CTD PMID:25070658
- Serpine1 (serine (or cysteine) peptidase inhibitor, clade E, member 1): ISO PMID:16284739; ISO PMID:17667242
- Mir128-2 (microRNA 128-2): ISO from CTD PMID:25070658
- Mir346 (microRNA 346): ISO from CTD PMID:25070658
- Edn1 (endothelin 1): ISO PMID:1618274; ISO from CTD PMID:16625121; ISO PMID:8256914 | treatment, ISO PMID:16741035

Disease: adult respiratory distress syndrome
A respiratory failure that results from diffuse injury to the endothelium of the lung (as in sepsis, chest trauma, massive blood transfusion, aspiration of the gastric contents, or pneumonia) and is characterized by pulmonary edema with an abnormally high amount of protein in the edematous fluid and by difficult rapid breathing and hypoxemia.
Identifier: DOID:11394
Synonyms: Acute Respiratory Distress Syndrome; adult RDS; ARDS; ARDSs, Human; Human ARDS; non-cardiogenic pulmonary edema
Parent terms: is a respiratory failure; is a syndrome
